# Progressive Supranuclear Palsy 1

Organism: Rattus norvegicus
Source: Rat Genome Database disease ontology annotations
Evidence codes: ISO sequence orthology

A progressive supranuclear palsy caused by heterozygous mutation in the gene encoding microtubule-associated protein tau (MAPT) on chromosome 17q21.

Genes annotated directly (1):
- Mapt (microtubule-associated protein tau): ISO from ClinVar PMID:10514099 | susceptibility, ISO from OMIM

Identifier: DOID:9007510
Synonyms: PSNP1
Parent terms: is a progressive supranuclear palsy
